Organism: Homo sapiens
Source: Harmonizome dataset DisGeNET Gene-Disease Associations
Set type: disease
Association: gene-disease associations curated from genetic association studies
Measurement: genetic association by data aggregation from genome-wide association and other genetic association studies

Genes (26):
EBF3, HNRNPK, TBX3, PMM2, ATN1, UBA5, MAN1B1, ACOX1, SLC35A2, COG7, RFT1, DPAGT1, DARS1, PEX3, TCF20, ABCD1, PURA, ALG12, ALG9, EZH2, INTU, WAC, PIGT, ALG11, KIF1A,
SLC25A46

Set: Inversion Of Nipple (Disorder)
Link: https://www.disgenet.org/browser/0/1/0/C0269269
